Organism: Candida tropicalis MYA-3404
Source: Gene Ontology annotations
Aspect: biological process
Evidence codes: IEA electronic annotation

Genes annotated directly: acts upstream of or within, IEA (17):
- ALG9 (dolichyl-P-Man:Man(6)GlcNAc(2)-PP-dolichol alpha-1,2-mannosyltransferase)
- ARV1 (sterol homeostasis protein)
- CTRG_00131 (glycosylphosphatidylinositol-alpha 1,4 mannosyltransferase I)
- CTRG_00151 (mannose-ethanolamine phosphotransferase)
- CTRG_01915 (uncharacterized protein)
- CTRG_02830 (uncharacterized protein)
- CTRG_04730 (GPI-anchor transamidase)
- CTRG_05556 (GPI-anchor transamidase subunit)
- CTRG_06112 (putative glycosylphosphatidylinositol-alpha 1,2 mannosyltransferase)
- ECM39 (dolichyl-P-Man:Man(7)GlcNAc(2)-PP-dolichol alpha-1,6-mannosyltransferase)
- GPI1 (phosphatidylinositol N-acetylglucosaminyltransferase)
- GPI19 (phosphatidylinositol N-acetylglucosaminyltransferase)
- GPI2 (phosphatidylinositol N-acetylglucosaminyltransferase)
- GWT1 (glucosaminyl-phosphotidylinositol O-acyltransferase)
- MCD4 (mannose-ethanolamine phosphotransferase)
- SMP3 (glycosylphosphatidylinositol-alpha 1,2 mannosyltransferase)
- SPT14 (phosphatidylinositol N-acetylglucosaminyltransferase)

GO term: GPI anchor biosynthetic process
The chemical reactions and pathways resulting in the formation of a glycosylphosphatidylinositol (GPI) anchor that attaches some membrane proteins to the lipid bilayer of the cell membrane. The phosphatidylinositol group is linked via the C-6 hydroxyl residue of inositol to a carbohydrate chain which is itself linked to the protein via an ethanolamine phosphate group, its amino group forming an amide linkage with the C-terminal carboxyl of the protein. Some GPI anchors have variants on this canonical linkage.
Identifier: GO:0006506
Synonyms: glycosylphosphatidylinositol biosynthesis; glycosylphosphatidylinositol biosynthetic process; GPI anchor anabolism; GPI anchor biosynthesis; GPI anchor formation; GPI anchor synthesis
Parent terms: is a GPI anchor metabolic process; is a glycolipid biosynthetic process; is a glycerophospholipid biosynthetic process; part of GPI anchored protein biosynthesis
